microRNA set: cellular process regulating host cell cycle in response to virus
Species: Homo sapiens
Database: miEAA, miRPathDB GO Biological process mature

microRNAs (5):
- hsa-miR-1207-5p
- hsa-miR-1233-5p
- hsa-miR-3120-3p
- hsa-miR-34a-5p
- hsa-miR-4763-3p
